# Chronic fatigue syndrome

Organism: Homo sapiens
Source: Enrichr library Jensen DISEASES
Set type: genes associated with a disease
Resource: http://diseases.jensenlab.org/

Genes (26):
- STH (saitohin)
- SMAD3 (SMAD family member 3)
- LVRN (laeverin)
- FHIT (fragile histidine triad diadenosine triphosphatase)
- SMS (spermine synthase)
- IL6 (interleukin 6)
- CRH (corticotropin releasing hormone)
- GRID2 (glutamate ionotropic receptor delta type subunit 2)
- HSF4 (heat shock transcription factor 4)
- CD8A (CD8 subunit alpha)
- RNASEL (ribonuclease L)
- CSHL1 (chorionic somatomammotropin hormone like 1)
- NBEA (neurobeachin)
- TGFB1 (transforming growth factor beta 1)
- POMC (proopiomelanocortin)
- NTRK3 (neurotrophic receptor tyrosine kinase 3)
- CD2AP (CD2 associated protein)
- CD4 (CD4 molecule)
- CD40LG (CD40 ligand)
- NR3C1 (nuclear receptor subfamily 3 group C member 1)
- MPP2 (MAGUK p55 scaffold protein 2)
- SLC1A6 (solute carrier family 1 member 6)
- SMAD2 (SMAD family member 2)
- MACF1 (microtubule actin crosslinking factor 1)
- TNF (tumor necrosis factor)
- SLC17A6 (solute carrier family 17 member 6)
